# Parasubiculum, layer 1

Organism: Mus musculus (genes given as human orthologs)
Source: Harmonizome dataset Allen Brain Atlas Adult Mouse Brain Tissue Gene Expression Profiles
Set type: tissue
Association: gene-tissue associations by differential expression of gene across tissues
Measurement: gene expression by in situ hybridization

High expression (1258):
C1orf56, STYK1, ARHGEF16, DSE, FERMT2, B3GNT7, FDX1, CMKLR2, LHX4, SLAMF6, STAB1, CYP20A1, MDP1, GTF2F1, B2M, KRTCAP3, AEBP1, CHL1, SLC31A2, CYSRT1, RPP25L, DLST, PCMTD2, CIMIP6, CCNG1,
BAZ1B, RNF4, SNED1, LRRC58, DUOXA2, PHTF1, BORCS7, APOA2, FBLN1, GUCA2A, ITIH5, AKT3, OPN1LW, EGFR, COG4, PAF1, PDE6A, VEZF1, UBALD1, NUDT2, PLAT, RAD1, OLFML2B, AHRR, NAGPA,
EFEMP1, KIF23, CSTF3, FMR1, ARMC12, EFTUD2, PLD2, ANAPC16, PRADC1, ZDHHC19, AP1G1, CCL2, SPIDR, FOXD1, AXL, SNRNP25, KCNK6, ANPEP, EIF3G, CNTF, ANGPT2, SCAF11, ADRB2, LRTM1, RASSF7,
TSPEAR, SLMAP, FBH1, TCL1A, HTRA3, BMP4, ARL6IP5, HEXA, NSF, PSD, FCER2, ZG16, PROC, SLC38A10, MYLIP, SPATA6, SLC8B1, FIZ1, PP2D1, TMCO5A, MIOS, EFCAB7, NTAN1, TMA16, STAT5B,
PIAS2, FTCD, CAPN9, COX4I2, BLK, KIF15, RNF122, SERPING1, NUDT16L1, RIC8A, IL17B, RMDN1, NOP16, CATSPERG, GTF2E2, PSPH, CD300LF, MAP2K4, NEDD8, CYP4F22, C7, CTSF, AP1S3, KHDRBS2, ERCC1,
CCRL2, ITM2A, SENP2, C9orf78, RAD51, CALHM5, PLEKHF2, SUN5, PUS10, NADK, DENND1C, COL1A1, TNMD, FN1, BIK, ARHGAP45, MRPS17, CBR3, TP53I11, THBD, P4HB, DNAI4, NELFE, ITIH4, IDH3A,
LEFTY1, FABP6, NBEA, CIITA, C1QTNF2, CD38, SPATA46, PCGF1, AP3D1, DPCD, TMEM255B, HOXC5, ZBTB16, SEPTIN6, SLC27A5, ZSWIM3, NDUFS4, RASSF2, BTG3, EPB41L4B, ABCB7, CCND3, COPZ2, TSN, RARG,
ZC3HAV1, CD47, L3MBTL4, RBFOX2, KLHL38, SLC6A12, ERGIC1, WDR36, CYBA, UTP4, CSRNP2, CASZ1, CLEC12A, HAUS3, ADCYAP1R1, MYL6, FCGRT, GJB2, NME3, ARHGEF19, DNMT3L, SLC71A2, ST3GAL1, TGIF2LX, MRPS12,
CPT1C, TRIM17, MIA2, SGCD, WNT5A, TLE3, GMDS, F3, GPN2, UBE2F, TAF2, ZFP42, COMMD3-BMI1, DDR2, PARP14, LY6G6D, OR2T1, TCEAL6, SP110, SLC26A2, ESCO2, SERPIND1, ARL8A, ASXL3, ADGRB3,
SLC26A6, NT5C1B, GRXCR1, IGF2, HSPBAP1, CTBP1, DNASE2, TAAR9, SKA1, SASH3, FABP12, PKDREJ, EYA2, ITIH2, AHNAK, BMAL1, NDUFA9, SLC47A1, CD209, OLFML1, TMED9, ANKK1, DCTPP1, YTHDF3, ATP1A2,
SIRT3, GEMIN4, LYZ, CSN3, SBF1, SYCP1, FBP2, EIF4EBP1, CPED1, PALLD, TESPA1, XRCC1, ZSCAN30, FYCO1, MVP, IL24, TRIM42, RHCG, ASIC2, TRAM1, FNDC7, TMEM100, IGFBP6, COL4A6, ADA,
OSR1, TMEM185B, GLIS1, SUPT5H, CARD11, MMP9, PSAP, MCOLN2, PNPLA3, PEAR1, LY6G5C, SLC22A12, NYX, UACA, HP1BP3, MOAP1, WASHC1, SEPHS2, SLC44A4, SF3B5, CWC22, KNL1, ALOX5AP, MAVS, DPY19L3,
STK38, GLI3, C2, FETUB, MNAT1, SLC7A11, ADCY4, NMI, BCL9L, DOCK2, PSMD3, SLC27A1, ECM2, TSPOAP1, SDCCAG8, CIAO3, MICB, KANSL1, RPL19, PRSS56, HPS6, RPL7, NLRP6, AGPAT2, ELOVL4,
CELA1, FGL2, GPC6, CCDC198, OXGR1, RNASE12, FBXL5, LAMC1, CCNB3, SAR1A, EXOC3L1, COL6A2, ELK4, EIF2AK4, FUNDC1, OPN1SW, PRICKLE2, PABPC4, CPNE6, SBDS, ACOT12, ZNF354A, MTMR7, EGFL6, CNKSR1,
OR5AR1, PIWIL4, CDK2, CYP2E1, RBP4, RNF141, ADGRA3, IFNAR1, CNOT4, AP4B1, SERINC3, KYNU, TAP2, CCDC106, SH3PXD2B, TMEM38A, SMARCE1, SERPINH1, TRPC6, SCPEP1, TOB1, PITX3, ACOT8, TWIST1, RNASE11,
TEX47, NME8, RNPEPL1, STX1A, PROZ, EEF1D, SH3BP2, WIPF1, FAM90A1, LIN37, CEMIP, CDC27, NCAM2, MORN2, SLC25A20, ALPK1, CIZ1, ZNF691, SNORC, ARSB, LRRC25, HECA, ITK, CDK5, CA9,
SP6, MYADM, ZBTB17, PDGFB, RNF207, ARHGAP28, ALOXE3, HES2, RAB19, MEGF8, ATAD1, ZNF263, GJA1, H2BC17, HINT3, TPM3, RNF43, DBNDD2, BRD9, SLC15A1, SETD5, PTGIS, HNRNPC, GUK1, SCARB1,
SLC2A3, DCDC2, AFAP1, E2F8, ICA1, AMDHD1, IRAK1, NPHS2, USF3, ERF, TLR6, SLC22A25, ARSI, LDLRAP1, LCN6, KRT25, HABP2, PRKN, HTR3B, UBE2W, CREB5, ACTA2, CD247, ESAM, C1orf115,
SAMD7, MYOC, WFDC8, RETN, PYROXD1, LILRA5, DAPK1, AGA, CES4A, ZFP36, C6orf62, FCSK, SCNN1B, WT1, LRRD1, GPR39, ENTR1, EIF4G2, IFT38, IL9R, TRPT1, SLC26A11, FASTKD5, SINHCAF, ID3,
CDH1, SNRPD2, SIX1, EPHA6, GNA14, ELMO2, CLCA1, ROBO4, USP19, SLC37A2, WTIP, MLF1, UBA2, CLPSL2, PDZK1, SLC43A1, SLC13A3, COL13A1, LUC7L3, MFSD2A, MPZL2, REEP3, UBE2L6, MMP28, TRAFD1,
MDH1, ENG, WBP4, NRAS, CCNY, TRIB3, NR3C2, HNRNPK, ASF1B, FBXL9P, SCX, ZHX2, CLIP1, CACNA2D3, P2RX3, SLC2A10, SLC12A9, UGT1A1, SVOPL, PTGER4, USB1, SCNM1, SLC19A1, COLEC12, CLU,
C12orf42, GOLPH3L, DSC3, GUCY2F, LRRC39, SLAMF7, PSKH1, FMOD, MRC1, ARSA, CFL1, DDX17, C16orf96, CCL4, ADAM29, C1QA, VPS53, GRK2, ESM1, MCOLN3, NUDT12, CTDSP1, SLC10A3, RNF111, RAI2,
MUC15, DIABLO, CFAP184, MCOLN1, THBS1, GPR176, LOC730159, ZCCHC8, PIPOX, MARVELD1, PASK, GORASP1, OAS3, TMEM140, RRAS2, RFX2, PRRG4, ABCG2, FIMP1, PELI3, MPPE1, MYBPC2, CUTC, PPP1R17, ANKRD65,
ADCY9, CAV1, MMP8, DDX31, PHF14, PRSS22, HNRNPF, DLL4, MPZ, NOAZFP, AK3, NDEL1, NOX4, HPSE, AARSD1, SLC25A36, WNT1, NABP2, KNG1, RPGRIP1, VPREB3, PJA2, LCN12, DMTF1, SLC45A3,
NFKBIL1, OLIG2, PKM, AREL1, NOL8, ENTPD1, NET1, RS1, RHBDF2, KMT2A, FLNA, GPR108, CCIN, RSU1, VCPIP1, BNIP5, BDH2, RAB5C, RNF10, NNMT, MEX3C, MTX1, TCEANC, DSG1, PRSS58,
NT5C2, MAD2L1BP, MATN4, SFXN3, SLC35A1, HSPB1, RBP1, NAA15, TNFRSF19, PAN3, MAGT1, NHERF4, GDF9, MDM4, DMC1, F2RL1, AP3B1, CDC16, MRTFB, PGBD1, PTH2R, NOX3, LSR, LPAR1, EIF4EBP2,
TXNDC2, CYP26A1, CCNI, AP2A2, MLLT1, CFLAR, TIFAB, TAF3, SAP18, GBP7, FGFRL1, ETFA, GABRA5, EDARADD, ZPLD1, RNF144B, MAT2A, OR1Q1, SLC22A8, SPMIP5, SLC6A13, MXRA8, WDR41, EIF2AK3, CCL19,
ATP4A, CRABP2, HMX2, NAALADL2, GDF15, CSHL1, NIBAN2, ERN2, YOD1, PABIR1, MYO6, PIGN, CP, PLCH1, MYPN, LZTFL1, PDK1, MTRF1L, KIF4A, CRTAP, CD96, RPS27L, LRRC7, MGME1, DENND1A,
KCNA10, BCAT2, GALNT11, SPAG1, TOM1, MAP3K6, LCN10, CDK14, CRIPTO, CASP4, CLK4, ACO2, WFDC2, POLE, REEP2, SLCO4A1, SAA2-SAA4, EPX, PROS1, PDZK1IP1, ATP5MC1, WFDC9, EPS15L1, C11orf24, MTFP1,
PRKD3, CCDC182, OR1M1, THOC3, HSF2, CD300E, TOE1, NECAB1, POMGNT1, SHTN1, BHLHA15, ROGDI, INPP1, ABCE1, PER2, TARS1, OR51S1, L3MBTL3, ZNF668, GON4L, TDRD9, IGDCC3, NCAPH, GPR132, SBK3,
MATK, ERBB4, ALDH7A1, IGFBP2, DPY19L4, WNT7B, RPAP2, KCNK10, CCDC63, PHPT1, GARIN1B, BGN, TRIB2, LDOC1, ITGB1, BTNL2, EFEMP2, SMOC1, IGF2BP2, YPEL3, HCAR1, TCTN3, LINS1, B3GNT5, GCKR,
MTHFD2, SP7, MTA3, PDIA3, RSPO2, ZNF606, NXN, POLR3H, C15orf61, CACNB4, FBXW10, C1QTNF9B, ATP1A4, CRTC2, SF3A1, GOSR1, RTN4R, ZC3H10, ANGPTL7, TMEM17, ZPR1, MANSC1, EYA1, WDHD1, MIXL1,
PTPRK, GDF5, HS1BP3, SLC25A24, NUP107, PLLP, DQX1, CCK, DVL2, APOBEC4, EEF1A1, CDT1, B9D2, SLC13A4, PLD4, PRXL2C, GDF1, PODN, RIPOR3, ATP5MK, SLC3A1, PBX2, FXYD1, CFAP418, RASAL3,
FEZ1, INVS, PLA2G15, PXN, OR13D1, C19orf25, NT5DC2, UNC13C, PELP1, NOC2L, ACP7, CAB39, NPM3, GLYCTK, IL10RB, BMP2, SLC4A10, CDH12, TRMT6, IL1R2, ASTL, AHSG, CDC37, LIPM, CD320,
ATP4B, ATP8B1, BPI, LAMB3, RAB7A, PHYH, P2RX1, FKRP, AIFM3, CFD, RLN3, TMCO4, MUS81, BOP1, PIGP, DIDO1, SIX6, CUX2, MEP1A, CD248, RP9, CD79A, ADNP2, LGALS4, PRPH,
TEK, IRGM, ICOS, SLC25A35, TMPRSS11F, RXFP2, COX17, HINFP, TET1, PHF23, KCTD19, GIN1, PLAC1, SNRNP27, UMOD, TMOD3, PABPN1L, DOP1B, RBM3, LOC101929327, TMEM38B, EPS8L2, USP4, ARAF, CLP1,
NAGA, SLC30A8, NCKAP1L, POLR2C, MAML3, TCF20, AIPL1, FBLN5, LEPROT, ABHD5, LHPP, GTF3C1, OGFOD1, PAGR1, GNPNAT1, OTOL1, SMO, IL25, RHBG, PRAG1, KIF27, LYST, HIGD2A, USP22, DMRT2,
MRC2, WDR12, MEGF10, CAVIN1, SLC41A3, TNFSF12, ZFP36L1, EVA1C, SVEP1, SLA, ERLEC1, ZBTB18, RAB8B, VTN, SSC4D, FAT4, CTSK, PI15, CHIA, B4GALT3, FAM180A, CAV2, ELOA, CNN1, PLEKHF1,
HOXA4, SEMA4C, NVL, LARP7, HDAC5, BNIP2, NEUROD6, INTS4, DNM1L, PPM1M, PIGW, PSMG3, FGFR1OP2, ITGB5, CD63, SLC26A4, VPS28, CRNKL1, SPMAP1, SPMIP9, XRCC6, ACKR5, CLDN10, PRELP, SLC7A6OS,
WDR74, METRNL, SLC38A4, FGFBP1, STRN4, DOK5, NDUFS3, FASTKD3, CCDC22, PARP6, CST6, NTMT1, ITGB3BP, FZR1, CENPT, LTBP4, CTSA, C12orf57, DPH2, SHOC1, STX19, TACC3, UGT1A3, CDC42EP5, FGFBP3,
TMEM44, RSPH3, COX10, ABCC1, PRF1, DEGS2, CD3E, PDGFRB, TENM4, RAD51D, PCK1, NINJ2, CNOT8, SGF29, TMEM218, CCDC181, AUTS2, ADH1C, MRPL55, TTC38, CDH5, C16orf90, ICMT, SDCBP2, ENTREP2,
KRT23, TERF2IP, DTYMK, CENPF, RAG1, SGSM2, CD69, ARHGAP35, GPS2, RBM39, PYGB, FXYD3, CIP2A, NFATC4, CCL24, CFAP119, EFCAB6, LHX2, DOCK4, KRT39, PRKCE, COL1A2, GJD4, ARHGAP5, LAT,
TRPC5, ZDHHC16, ZNF365, COL9A2, KLHDC7A, SLC25A10, C11orf91, SLC34A3, TMOD4, PLA2G2C, EPHX1, SERPINB9, FARP1, NANP, DEPDC1, ZNF780A, HEATR5A, MAMDC2, TRIM68, SPC24, CHRNG, TNPO1, LEO1, JPH4, CYSLTR2,
TSNAX, LAMB2, ZMYND8, CA13, RTL4, RGS1, SEC11A, MCM5, MICALL1, CLIC1, PIK3R5, POLD2, POLE2, CCN4, GYPC, FBXW9, HRAS, MACC1, PLEKHO2, TMEM97, FGB, CYP7A1, TAS2R14, LAMA5, CCDC59,
IGFBPL1, SATB1, ERRFI1, PCBD1, NAA16, STAG3, TSPAN13, CCDC77, HCRTR2, C1orf185, NFIX, PRKAG2, TEAD1, DOK1, AMACR, PTPRE, ATAD2, TIPE3, TMEM177, CDH9, TOR3A, TXNIP, ST13, TMC6, PSMD2,
VKORC1, METAP2, C1QC, UBN2, LZTR1, ZNF334, PTGDS, KRT6B, MRTO4, CASP2, ACY1, ADAMTS2, OR1L8, CSAD, RBBP8, SFRP5, CMTM8, ABCA9, VCL, ECHDC2, CD93, MUC13, SUSD4, SMC1A, CYP1B1,
PTGES3L, FSCN1, SCN2A, HAUS7, RHEBL1, TOMM40L, MUSTN1, BTK, WDR62, GUCA1B, TCHHL1, TPCN1, VIM, FZD9, GARS1, TCF4, VAX1, NXNL1, ANKIB1, BCL6, MYBPC3, LHFPL2, TBPL2, SRGAP1, NRXN1,
ARL9, OCLN, PPOX, FGF7, MAPK3, FAM78A, GOLGA2, SERPINB13, RIN2, TAX1BP3, MYLK, GPX5, GLIS3, FASTKD4, OTOG, COMMD5, CLEC4M, PLCD3, CCR9, TRIB1, PIEZO2, ALAS1, DPPA5, CFAP45, ISLR2,
HEBP1, INO80, ARGLU1, PCMTD1, TMEM236, COX7A1, MCEE, SHKBP1, FKBP9, SEH1L, FOXO1, NEB, SCN5A, AADAC, MPP7, TMEM64, DAB1, HPN, TIMP1, SPATA19, SMPDL3B, ATP5PD, GAREM2, GRXCR2, PLEKHG6,
RMDN3, ROPN1L, ATP6V1E1, PSMD10, PLBD1, POF1B, DHRS9, SERINC4, PTX4, CTNND1, DSP, ITGBL1, MYO1B, UPP1, CDK9, CLBA1, FBLIM1, FIBCD1, PCDHGB5, MYO1F, PPP1R13B, TMEM150B, RSAD2, TMTC1, DAPK2,
PDIK1L, CA12, FUCA1, ANKRD13D, EYA3, TOP3B, SPRED2, KANK2

Low expression (354):
PHLPP2, KLHL14, LIN28B, POLG2, OCRL, RAB22A, B4GALNT2, PEMT, NR0B2, CHMP1B, HMGXB4, SRSF1, SPATA25, PROM1, DRC7, MVK, KCNH5, MRPL19, ZNF605, SLITRK5, MRPS2, ABT1, RPA2, ALOX5, LAPTM5,
TSSK4, GTF3C6, TINF2, GABRR1, HMMR, CDH4, FASTKD2, PLA2G1B, POPDC3, LPCAT1, PRKCH, ZNF3, FAM216A, NGRN, KANK1, SOX10, MTF2, AANAT, PPID, TASL, CACNG4, ENPP4, UBR4, HIBCH, GPR75,
LTO1, EIF4EBP3, TEDC2, ACP6, DHRS13, DENR, CHEK2, PLG, BIRC3, CNR2, VEGFB, DRC2, PRKAR2A, FST, FCAMR, SMIM20, CLCF1, PATZ1, SMAD2, ZNF787, HEXIM2, PRMT3, PPFIA1, STX3, GLYR1,
NUP153, RSAD1, CD3G, ACLY, NSMAF, TEAD4, FBXW2, DIP2B, YTHDC1, ATP6V1H, PLEKHM3, SIK3, KLC1, KLHL29, BPNT2, USP27X, TYK2, CUL4A, P2RY14, VPS4B, TBX20, PBDC1, TBX2, DTD1, AMOTL1,
NKAIN1, ZNF208, NIPAL3, ASPM, COL6A6, TCP11L1, TPMT, MAPT, ATRX, CD300LG, HCRT, BFSP1, MORF4L1, STK10, TMF1, SPIRE1, ZDHHC22, CNIH2, DNAL1, HIF1A, ASB14, CLPTM1, TGFBR2, MBIP, ADHFE1,
CAMKMT, SRPK1, FAM20C, ZNF592, DRD5, PIKFYVE, RDH16, RNF223, APOBR, KLHL9, TPGS2, ATR, TONSL, NOXRED1, NRG2, CCDC9B, MMEL1, FNDC9, BPIFB1, GHRL, PSMD1, KCNJ14, PSMA6, FBXO33, CRK,
ZNF91, CCDC187, CLK3, MSH5, GINS1, PAX4, TTC9C, STRN, NPC1L1, FCN1, NEK9, ZFP1, LRRC27, ALX1, DNMT3A, ATP6AP1, LRRC30, TNFRSF10A, MCM7, GIMAP8, MTMR3, PITHD1, PCYOX1L, PDPN, BRS3,
COG5, CXCL3, COL4A3, BCAS3, RASSF4, TAB3, CDC50B, GABPB1, CDK15, EVX1, TBK1, SRR, TMOD1, LSS, HUWE1, RUNDC3B, PLCD4, TSPAN32, ABCB9, CR1L, RALA, LMF1, CFAP69, HOXC13, NPLOC4,
FARSA, FOXN4, ATG9B, SRD5A3, FAM193A, GIMAP1-GIMAP5, ZNF142, STXBP3, ABCC2, AGAP1, ATP5PB, CDK5RAP1, LRRC8C, TXNDC8, MKNK1, LSM3, NFATC2, CTIF, FAAP20, FAR1, KLHDC10, RNASEH2A, ODAD3, NDUFA6, SARNP,
MRPL41, ENO3, CCDC38, TYW3, RLIM, WNT3, DNMBP, PRAF2, GTF2IRD1, POLM, GPR107, RIC8B, CDIN1, RTL3, FAT1, TIMM23, BATF, E2F3, CYTH2, PICK1, MYH10, CCM2, SIN3A, IRGQ, PHKG2,
NCBP3, DIS3, DMRTA1, UBE2O, UBXN11, HYCC1, DCDC1, SMIM7, ZPBP, INTS2, CLN6, SLC7A7, ATOX1, ZSCAN12, FCHSD1, TEKTL1, RAD17, NAV1, ZBTB48, FIS1, FSD1, SZRD1, SLIRP, TEX2, ZNF408,
DNASE1L2, APBB3, FMNL3, CDADC1, TRAPPC4, MINDY1, SECISBP2L, OXSR1, CCDC175, FGGY, NTN3, ATRAID, MAGOHB, CHST7, DNAJB9, NCOA7, NBR1, SPIRE2, ANO10, TXN2, ZNF654, PSMB1, PUF60, DBH, PHLPP1,
NDFIP2, SCRIB, OR10Q1, KRT80, PSMB11, CD34, DNAJC18, PYCR2, PM20D2, CC2D1B, ADAMTS19, DCSTAMP, SNX8, SKP1, GATAD1, ERICH1, TMC4, RSPH4A, INHBA, NANOS1, PHC3, DLGAP3, UXT, NTAQ1, POU4F1,
SLC15A4, NCAM1, KCNRG, TAS2R16, CLK1, LPCAT2, TPH2, SPATS1, DIAPH1, IFT140, GLRA2, COPS7A, COX19, SRXN1, BCL2, TNK2, APOO, ZHX1, CPNE1, MTOR, TC2N, TRPM7, SRL, UPF3A, ZNF579,
GPAT3, PRRC2C, SYNJ2BP, PRDM4
